positive regulation of vacuole organization
Canis lupus familiaris, Gene Ontology annotations

Any process that activates or increases the frequency, rate or extent of a process involved in the formation, arrangement of constituent parts, or disassembly of a vacuole.

Identifier: GO:0044090
Synonyms: positive regulation of vacuole organisation
Parent terms: is a positive regulation of organelle organization; is a regulation of vacuole organization
Regulates: positively regulates vacuole organization
Child terms with annotated genes: positive regulation of lysosome organization (2); positive regulation of autophagosome assembly (12)
Aspect: biological process
Evidence codes: IEA electronic annotation

Genes annotated directly (1):
- ELAPOR1 (endosome-lysosome associated apoptosis and autophagy regulator 1): involved in, IEA

Further genes annotated to more specific terms (14):
- ATG2A (autophagy related 2A)
- RALB (RAS like proto-oncogene B)
- TRIM32 (tripartite motif containing 32)
- GABARAP (GABA type A receptor-associated protein)
- SNX18 (sorting nexin 18)
- SNX4 (sorting nexin 4)
- PIP4K2A (phosphatidylinositol-5-phosphate 4-kinase type 2 alpha)
- ATM (ATM serine/threonine kinase)
- PIP4K2B (phosphatidylinositol-5-phosphate 4-kinase type 2 beta)
- WIPI1 (WD repeat domain, phosphoinositide interacting 1)
- LRSAM1 (leucine rich repeat and sterile alpha motif containing 1)
- SNX7 (sorting nexin 7)
- CHEK2 (checkpoint kinase 2)
- MCOLN1 (mucolipin TRP cation channel 1)
